# sugar-sensing neuron of prothoracic leg tarsal taste bristle 5v

Organism: Drosophila melanogaster
Source: FlyBase phenotype annotations (phenotypic class, or the anatomical structure affected)

Sensory neuron that has a dendrite in the prothoracic leg tarsal taste bristle 5v and is capable of detecting sweet stimuli (Ling et al., 2014). It expresses Gr43a, Gr64c and Gr64e in addition to the core receptors expressed by sugar-sensing neurons of the leg and the sensillum it innervates can detect the sugars fructose, glucose, maltose and sucrose (Ling et al., 2014).

Genes whose perturbation gives this phenotype (1):
- Gr64a (Gustatory receptor 64a): Gr64a<GAL4> PMID:25984594

Identifier: FBbt:00048220
Parent terms: is a sugar-sensing neuron of the leg; is a prothoracic leg taste bristle ascending tarsal chemosensory neuron
